# arginyl-tRNA--protein transferase activity

Organism: Aspergillus nidulans FGSC A4
Source: Gene Ontology annotations
Aspect: molecular function
Evidence codes: IBA biological aspect of ancestor; IEA electronic annotation

Catalysis of the reaction: an N-terminal L-alpha-aminoacyl-[protein] + L-arginyl-tRNA(Arg) = H+ + N-terminal L-arginyl-L-amino acid-[protein] + tRNA(Arg).

Genes annotated directly (1):
- ANIA_06250 (arginyltransferase): enables, IBA; IEA

Identifier: GO:0004057
Synonyms: arginyl-tRNA protein transferase activity
Parent terms: is a aminoacyltransferase activity; is a catalytic activity, acting on a protein; is a catalytic activity, acting on a tRNA
